Organism: Caenorhabditis elegans
Source: WormEnrichr library Coexpression Predicted GO Biological Process 2018
Set type: genes predicted for the term from their co-expression with genes already linked to it

Genes (200):
aat-5, abts-3, ace-3, acr-12, acr-19, acy-1, acy-3, aex-3, aex-6, apl-1, asd-2, atgp-1, avr-14, bug-1, C01C4.3, cab-1, cal-4, cat-1, ccb-1, cdk-14, cdka-1, cdkl-1, cha-1, che-11, che-12,
che-3, cka-2, ckk-1, ckr-2, clip-1, cmk-1, cpna-5, daf-7, dat-1, dlk-1, dop-1, dop-2, dop-3, dop-5, dsh-1, dyc-1, dyf-6, eat-16, egl-15, egl-19, egl-30, exc-7, F10E7.9, F21D12.3, feh-1,
flp-11, flp-12, flp-13, flp-16, flp-18, flp-21, flp-3, flp-7, flp-8, flp-9, fos-1, frm-3, gar-1, gar-2, gar-3, gbb-1, gbb-2, gcy-8, glc-3, glc-4, glr-1, glr-5, gnrr-4, gpa-3, gpa-7,
gpc-1, gpcp-1, gsa-1, hif-1, his-71, hlh-30, inpp-1, ins-1, ipp-5, ist-1, jkk-1, jnk-1, jph-1, kcnl-2, kin-1, kin-2, kin-29, kin-36, klu-1, kvs-1, lgc-38, lgc-39, lgc-55, lite-1, lron-14,
M03C11.1, madd-4, mapk-15, marc-4, marc-5, mec-1, mec-2, mec-9, mgl-3, nac-3, nca-2, ncx-4, nhr-3, nhr-31, nlg-1, nlp-1, nlp-14, nlp-7, npr-18, npr-3, odr-3, pac-1, pde-1, pde-4, pdfr-1,
plc-1, ptb-1, ptl-1, ptp-3, qui-1, rab-3, rab-37, ras-1, rbf-1, rcan-1, rfip-1, rga-6, rgs-1, rgs-3, ric-3, rrc-1, sad-1, saeg-1, sbt-1, scd-2, sem-4, slo-1, snf-11, sng-1, snn-1,
snt-1, snt-3, snt-4, soc-2, sol-1, stn-1, sulp-1, sup-12, svh-5, syd-1, tag-180, tax-6, tbc-16, tmc-1, tom-1, tpa-1, trk-1, twk-13, twk-17, twk-18, twk-43, tyra-3, ubc-17, unc-10, unc-103,
unc-104, unc-13, unc-14, unc-17, unc-18, unc-2, unc-36, unc-41, unc-43, unc-47, unc-49, unc-58, unc-7, unc-73, unc-77, unc-79, unc-80, unc-86, unc-9, unc-96, vab-3, vab-9, Y42A5A.1, Y67D8C.9, zag-1

Gene set: regulation of insulin receptor signaling pathway (GO:0046626)
